GO term: endoribonuclease complex
Species: Xenopus laevis
Database: Gene Ontology annotations
Description: A protein complex which is capable of endoribonuclease activity.
Identifier: GO:1902555
Parent terms: is a endonuclease complex
Child terms with annotated genes: ribonuclease MRP complex (5); tRNA-intron endonuclease complex (3); ribonuclease P complex (8); RISC-loading complex (4); Las1 complex (2); ribonuclease III complex (1)
Aspect: cellular component
Evidence codes: IEA electronic annotation

Genes annotated directly (2):
- rpp14.S (ribonuclease P/MRP 14kDa subunit S homeolog): part of, IEA
- rpp21.S (ribonuclease P/MRP 21kDa subunit S homeolog): part of, IEA

Further genes annotated to more specific terms (17):
clp1.L las1l.L pop5.L pop7.S tsen34.L pop1.L pop4.L pop7.L dgcr8.L tarbp2.L rpp40.L rpp38.S tarbp2.S dhx9.L ago2.L las1l.S tsen2.L
